Organism: Homo sapiens
Source: Harmonizome dataset HMDB Metabolites of Enzymes
Set type: metabolite
Association: protein-metabolite associations by manual literature curation
Measurement: association by literature curation

Genes (39):
- B3GALT5 (beta-1,3-galactosyltransferase 5)
- B3GNT5 (UDP-GlcNAc:betaGal beta-1,3-N-acetylglucosaminyltransferase 5)
- CD1A (CD1a molecule)
- CD1B (CD1b molecule)
- CD1C (CD1c molecule)
- CD1D (CD1d molecule)
- CD1E (CD1e molecule)
- CPTP (ceramide-1-phosphate transfer protein)
- GBA2 (glucosylceramidase beta 2)
- GBGT1 (globoside alpha-1,3-N-acetylgalactosaminyltransferase 1 (FORS blood group))
- GLTP (glycolipid transfer protein)
- GLTPD2 (glycolipid transfer protein domain containing 2)
- GM2A (ganglioside GM2 activator)
- GPAA1 (glycosylphosphatidylinositol anchor attachment 1)
- LBP (lipopolysaccharide binding protein)
- NPC2 (NPC intracellular cholesterol transporter 2)
- PIGA (phosphatidylinositol glycan anchor biosynthesis class A)
- PIGB (phosphatidylinositol glycan anchor biosynthesis class B)
- PIGC (phosphatidylinositol glycan anchor biosynthesis class C)
- PIGF (phosphatidylinositol glycan anchor biosynthesis class F)
- PIGG (phosphatidylinositol glycan anchor biosynthesis class G (EMM blood group))
- PIGH (phosphatidylinositol glycan anchor biosynthesis class H)
- PIGK (phosphatidylinositol glycan anchor biosynthesis class K)
- PIGL (phosphatidylinositol glycan anchor biosynthesis class L)
- PIGM (phosphatidylinositol glycan anchor biosynthesis class M)
- PIGN (phosphatidylinositol glycan anchor biosynthesis class N)
- PIGO (phosphatidylinositol glycan anchor biosynthesis class O)
- PIGP (phosphatidylinositol glycan anchor biosynthesis class P)
- PIGQ (phosphatidylinositol glycan anchor biosynthesis class Q)
- PIGS (phosphatidylinositol glycan anchor biosynthesis class S)
- PIGT (phosphatidylinositol glycan anchor biosynthesis class T)
- PIGU (phosphatidylinositol glycan anchor biosynthesis class U)
- PIGV (phosphatidylinositol glycan anchor biosynthesis class V)
- PIGW (phosphatidylinositol glycan anchor biosynthesis class W)
- PIGX (phosphatidylinositol glycan anchor biosynthesis class X)
- PIGY (phosphatidylinositol glycan anchor biosynthesis class Y)
- PIGZ (phosphatidylinositol glycan anchor biosynthesis class Z (Gwada blood group))
- PLEKHA8 (pleckstrin homology domain containing A8)
- PLEKHA8P1 (pleckstrin homology domain containing A8 pseudogene 1)

Gene list: Ganglioside GT2 (d18:1/14:0)
Link: http://www.hmdb.ca/metabolites/HMDB12038
